Organism: Schizosaccharomyces pombe
Source: Gene Ontology annotations
Aspect: molecular function
Evidence codes: IBA biological aspect of ancestor; IEA electronic annotation

Genes annotated directly (3):
- erm1 (metallopeptidase 1): enables, IEA
- erm2 (aminopeptidase): enables, IEA
- fma2 (methionine aminopeptidase Fma2): enables, IBA

Further genes annotated to more specific terms (12):
- ape2 (aminopeptidase Ape2)
- ape4 (aspartyl metalloaminopeptidase Ape4)
- cps1 (carboxypeptidase)
- dpe1 (dipeptidyl peptidase)
- dpe2 (dipeptidyl peptidase)
- dug1 (dipeptidase Dug1)
- fma1 (methionine aminopeptidase Fma1)
- fra1 (Fe-responsive transcriptional regulator)
- icp55 (peptidase Icp55)
- lap2 (aminopeptidase Lap2)
- xpa1 (X-Pro dipeptidase)
- ysp2 (peptidase family M17 cytoplasmic leucyl aminopeptidase yspII (LAP yspII))

GO term: metalloexopeptidase activity
Catalysis of the hydrolysis of a peptide bond not more than three residues from the N- or C-terminus of a polypeptide chain by a mechanism in which water acts as a nucleophile, one or two metal ions hold the water molecule in place, and charged amino acid side chains are ligands for the metal ions.
Identifier: GO:0008235
Parent terms: is a metallopeptidase activity; is a exopeptidase activity
Child terms with annotated genes: metallocarboxypeptidase activity (1); metalloaminopeptidase activity (9); metallodipeptidase activity (3)
